L-cysteine catabolic process
Caenorhabditis elegans, Gene Ontology annotations

The chemical reactions and pathways resulting in the breakdown of L-cysteine.

Identifier: GO:0019448
Synonyms: L-cysteine breakdown; L-cysteine catabolism; L-cysteine degradation
Parent terms: is a sulfur amino acid catabolic process; is a amino acid catabolic process; is a proteinogenic amino acid catabolic process
Aspect: biological process
Evidence codes: IBA biological aspect of ancestor

Genes annotated directly (1):
- cdo-1 (Cysteine dioxygenase 1): involved in, IBA
